# cGMP biosynthetic process (GO:0006182)

Organism: Caenorhabditis elegans
Source: WormEnrichr library GO Biological Process 2018
Set type: genes annotated to a Gene Ontology biological process

Genes (27):
gcy-18, gcy-1, gcy-7, odr-1, gcy-29, gcy-28, gcy-13, gcy-3, gcy-4, gcy-12, gcy-23, gcy-14, gcy-2, gcy-15, gcy-20, gcy-27, gcy-6, daf-11, gcy-25, gcy-11, gcy-21, gcy-17, gcy-8, gcy-22, gcy-19,
gcy-5, gcy-9
